Organism: Homo sapiens
Source: Rat Genome Database disease ontology annotations
Evidence codes: EXP inferred from experiment; IAGP association of genotype and phenotype; ISS sequence or structural similarity

Genes annotated directly (1):
- TTC8 (tetratricopeptide repeat domain 8): EXP from CTD; IAGP from ClinVar; IAGP from OMIM; 8 more

Disease: Bardet-Biedl syndrome 8
A Bardet-Biedl syndrome that has material basis in homozygous mutation in the TTC8 gene on chromosome 14q31.
Identifier: DOID:0110130
Synonyms: BBS8
Parent terms: is a Bardet-Biedl syndrome
